Gene set: Cercopithecine betaherpesvirus 5 membrane protein RL11I (gene: RL11I)
Species: Homo sapiens
Database: Enrichr library Virus-Host PPI P-HIPSTer 2020
Set type: human proteins that interact, or are predicted to interact, with a virus or viral protein
Resource: http://phipster.org/

Genes (16):
- MYOM2 (myomesin 2)
- SEMA7A (semaphorin 7A (JohnMiltonHagen blood group))
- PALLD (palladin, cytoskeletal associated protein)
- PKHD1 (PKHD1 ciliary IPT domain containing fibrocystin/polyductin)
- MYOM1 (myomesin 1)
- HMCN2 (hemicentin 2)
- MYBPC1 (myosin binding protein C1)
- ADAMTSL1 (ADAMTS like 1)
- HMCN1 (hemicentin 1)
- KAZALD1 (Kazal type serine peptidase inhibitor domain 1)
- OBSCN (obscurin, cytoskeletal calmodulin and titin-interacting RhoGEF)
- OBSL1 (obscurin like cytoskeletal adaptor 1)
- IL1RAPL2 (interleukin 1 receptor accessory protein like 2)
- ALPK2 (alpha kinase 2)
- TTN (titin)
- MXRA8 (matrix remodeling associated 8)
